Gene set: lobe
Species: Homo sapiens
Database: Harmonizome dataset GeneRIF Biological Term Annotations
Set type: biological term
Association: gene-biological term associations from literature-supported statements describing functions of genes
Measurement: association by literature curation

Genes (202):
ABCB1, ABCD1, ACAN, ACE2, ACOT7, ADK, ALDOC, ANAPC7, ANKK1, APLN, APOE, APP, AQP4, ATF3, ATP1B1, BDNF, BSCL2, C3, CA2, CACNA1C, CALHM1, CALM1, CASP3, CDC27, CHRFAM7A,
CHRNA2, CHRNA4, CHRNB2, CLTB, CNP, CNTNAP2, COMT, CORT, CPA6, CRH, CRP, CSK, CTSD, CXCL8, CYP27A1, CYP46A1, DAOA, DAPK1, DBP, DCAF1, DEPDC5, DFFB, DLG2, DNMT1, DNMT3A,
DPYSL2, DRD1, DRD2, DRD3, DRD4, DRD5, DTNBP1, EGFR, EIF2S1, EIF4A2, ERMN, ERRFI1, FAM3C, FGFR3, GABBR1, GABBR2, GABRA1, GABRB1, GABRB2, GABRB3, GAD1, GFAP, GLUL, GPHN, GRIA1,
GRIA2, GRIA3, GRIK1, GRIN1, GRIN2A, GRIN2B, GRK2, GRM1, GRN, GSK3B, H3C6, HAPLN2, HCRT, HDAC2, HGF, HK1, HTR1A, HTR7, IDH1, IDH2, IL1B, IL1RN, JAK2, KCNJ10, KCNK3,
KCNK9, KCNMB4, KL, LGI1, LOC100128226, LRRK2, LYZ, MAP2, MAPT, MBP, MDM2, MECP2, MGMT, MICAL1, MIR146A, MIR204, MIR218-1, MMP9, MOG, MT2A, MTOR, MVP, NDUFB5, NDUFS3, NDUFS6,
NDUFV2, NEDD4, NEFL, NEFM, NF2, NFKB1, NHERF1, NOS1, NOTCH3, NRG1, NTS, OMG, OPRM1, PANX1, PANX2, PDYN, PEBP1, PHB1, PNOC, POLG, PPP3CA, PREP, PRNP, PRODH, PSEN1,
PTGS2, RASGRF1, RELN, RGS4, RNH1, RPL13, RPS10, RTN4, S100B, SCN1A, SCN2A, SCN3B, SHH, SIRPB1, SLC16A1, SLC16A7, SLC18A2, SLC1A2, SLC1A3, SLC6A4, SLIT2, SNCA, SNX25, SOD1, SPTAN1,
SSTR2, STIM1, STIM2, STMN1, TACR1, TAF4, TAF4B, TARDBP, TF, TFRC, TLN2, TLR4, TNF, TP53, TPH2, TRPV1, TSPO, TTR, TUBB, UBC, UBE2N, VSNL1, WEE1, YWHAG, YWHAH,
YWHAZ, ZNF804A
